Phenotype: normal histone H3-S10 phosphorylation during vegetative growth
Species: Schizosaccharomyces pombe
Database: PomBase single-locus phenotype annotations
Description: A cellular process phenotype observed in the vegetative growth phase of the life cycle in which phosphorylation of serine at position 10 of histone H3 is normal (i.e. indistinguishable from wild type).
Identifier: FYPO:0004079
Synonyms: normal histone H3 phosphorylation at S10 during vegetative growth; normal histone H3S10 phosphorylation during vegetative growth
Parent terms: is a normal histone phosphorylation during vegetative growth

Genes whose perturbation gives this phenotype (3):
- ppn1 (cleavage and polyadenylation specificity factor complex-associated protein): ppn1delta (deletion, Western blot assay) PMID:24945319
- set1 (histone H3-K4 methyltransferase Set1): set1delta (deletion, Other) PMID:12193658
- swd22 (Set1C-histone-H3K4 methyltransferase complex subunit Swd2): swd22delta (deletion, Western blot assay) PMID:24945319
